Set: G11629QQ
Species: Homo sapiens
Database: Enrichr library GlyGen Glycosylated Proteins 2022
Set type: proteins carrying a glycan
Resource: https://www.glygen.org/

Genes (192):
SPARC, F8, FMOD, PTPRK, KRT9, F2, AZGP1, ADGRD1, GPLD1, CP, FBN1, ECE1, TIMP1, LPA, CD163, GAPDH, ATP1B3, COLEC12, PIGR, THPO, THBS1, APOD, MPO, EPO, VNN1,
PXDN, CPB2, PRELP, APOB, WFDC2, APMAP, THBS2, SCARB2, BGN, CTSC, LAMA2, SERPING1, SVEP1, CD44, ASGR2, ITGB2, APOF, MERTK, ALPL, ACE, LAMP1, LRP1, TF, PCYOX1, AHSG,
ITGAL, VTN, EPG5, IGF2R, PIK3IP1, ALCAM, PTK7, ADGRL4, ADAMDEC1, NAGA, INHBE, FN1, CACNA2D1, CNTN3, STAB1, BTN1A1, LAMC1, CADM1, CNTN4, SCGB2A2, ITGB1, SERPINA1, ATRN, PLXNB2, CD109,
ADA2, TNN, CD59, LTF, APOH, TXNDC15, ASPN, HYOU1, CNDP1, LEPR, ERAP2, UMOD, SLC3A2, FAM20C, HGF, AXL, DCN, HOXB3, LRG1, TNC, FBLN1, SEMA6A, HPX, ENPP1, NAV2,
PTPRC, TPBG, TFRC, NPTN, ACE2, OLFM4, PTGDS, C2, CRHBP, ICAM2, CFH, LGALS3BP, LAIR1, GLDN, LAMP2, FAP, LRPAP1, ORM1, OGN, ADGRG6, CD276, NRCAM, C6, IL1R2, AEBP1,
ART4, SERPIND1, MFAP4, CA6, ORM2, KNG1, JUP, ITIH4, KLK3, TGFBR2, PECAM1, CAT, LUM, CNTN1, BCHE, ITGA2, TCN1, VWF, CSF1R, LPL, PTGFRN, POSTN, PTPRJ, CD63, F11,
CDH5, ENTPD2, MGAM, ISLR, SORT1, TNXB, COL12A1, CLU, GP1BA, PSAP, GGT1, SERPINA3, LNPEP, CFI, CDH2, C1R, MET, PON1, PTPRF, ECM1, LDLR, ITGA5, PLD4, DSC2, EPCAM,
HGFAC, MMRN1, PTPRG, TEK, ADGRF5, EFNB2, PIP, PLTP, PLAT, EGFR, NCAM2, ATP1B1, DPP4, HP, LAMA4, FGL2, CSN1S1
